Organism: Danio rerio
Source: ZFIN single-gene phenotypes, by affected structure or process
Aspect: biological process

Genes whose perturbation gives this phenotype (1):
- ccdc88c (coiled-coil and HOOK domain protein 88C): (delayed) ccdc88c<bu8/bu8> ZDB-PUB-200422-183; (delayed) ccdc88c<bu9/bu9> ZDB-PUB-200422-183

Further genes annotated to more specific terms (8):
- ccdc85b (coiled-coil domain containing 85B)
- cdh2 (cadherin 2, type 1, N-cadherin (neuronal))
- col15a1b (collagen, type XV, alpha 1b)
- map1b (microtubule-associated protein 1B)
- nedd1 (NEDD1 gamma-tubulin ring complex targeting factor)
- pnpo (pyridoxamine 5'-phosphate oxidase)
- tdgf1 (teratocarcinoma-derived growth factor 1)
- vangl2 (VANGL planar cell polarity protein 2)

Phenotype: primary neural tube formation
The formation of the neural tube from an epithelial cell sheet (the neuroepithelium or neural plate). In primary neurulation, the cells surrounding the neural plate direct the neural plate cells to proliferate, invaginate, and pinch off from the surface to form a hollow epithelial tube. Primary neurulation is the typical mechanism of formation of the anterior neural tube.
Identifier: GO:0014020
Synonyms: primary neural tube morphogenesis; primary neurulation
Parent terms: is a embryonic epithelial tube formation; part of neural tube formation
Child terms with annotated genes: neural fold formation (1); neural tube closure (6); neural rod formation (1)
